TG(20:1(11Z)/20:5(5Z,8Z,11Z,14Z,17Z)/18:3(9Z,12Z,15Z))
Homo sapiens, Harmonizome dataset HMDB Metabolites of Enzymes

Link: http://www.hmdb.ca/metabolites/HMDB50806
Set type: metabolite
Association: protein-metabolite associations by manual literature curation
Measurement: association by literature curation

Genes (34):
APOA1 APOA4 APOA5 APOB APOC3 APOE CD36 CEL CES1 CETP CPT1A CPT1B CPT2 DGAT1 DGAT2 LIPA LIPC LIPE LIPF LIPG LPL MGLL MOGAT1 MOGAT2 MOGAT3
MTTP P4HB PLB1 PNLIP PNLIPRP1 PNLIPRP2 PNPLA3 PNPLA4 SLC27A1
